# mitochondrial small ribosomal subunit assembly

Organism: Caenorhabditis elegans
Source: Gene Ontology annotations
Aspect: biological process
Evidence codes: IBA biological aspect of ancestor

The aggregation, arrangement and bonding together of a set of components to form a mitochondrial small ribosomal subunit.

Genes annotated directly (1):
- noa-1 (G domain-containing protein): involved in, IBA

Identifier: GO:0180026
Parent terms: is a ribosomal small subunit assembly; part of mitochondrial ribosome assembly
